# Regulatory T(Treg) Cell Arm Mouse

Organism: Mus musculus
Source: Enrichr library CellMarker 2024
Set type: marker genes of a cell type
Resource: http://bio-bigdata.hrbmu.edu.cn/CellMarker/

Genes (9):
Foxp3, Tigit, Klrg1, Ctla4, Ikzf2, Penk, Il2ra, Pdcd1, Il10
